# focal adhesion (GO:0005925)

Organism: Drosophila melanogaster
Source: FlyEnrichr library GO Cellular Component 2018
Set type: genes annotated to a Gene Ontology cellular component

Genes (24):
- Actn (alpha actinin)
- by (blistery)
- ckn (caskin)
- Fak (Focal adhesion kinase)
- if (inflated)
- Ilk (Integrin linked kinase)
- Itgbn (Integrin betanu subunit)
- kug (kugelei)
- Lar (Leukocyte-antigen-related-like)
- Lasp (lasp)
- Liprin-alpha (Liprin-alpha)
- mew (multiple edematous wings)
- mys (myospheroid)
- p130CAS (p130CAS)
- Pak (p21-activated kinase)
- parvin (parvin)
- Pax (Paxillin)
- rhea (rhea)
- scb (scab)
- smal (smoke alarm)
- stck (steamer duck)
- Vinc (Vinculin)
- Zasp52 (Z band alternatively spliced PDZ-motif protein 52)
- Zyx (Zyxin)
